# PD000638

Organism: Homo sapiens
Source: Probes & Drugs

Targets (6):
- ALOX15 (arachidonate 15-lipoxygenase): biochemical pActivity 4.6
- CYP3A4 (cytochrome P450 family 3 subfamily A member 4): biochemical pActivity 4.9
- HPGD (15-hydroxyprostaglandin dehydrogenase): biochemical pActivity 5.4
- LMNA (lamin A/C): biochemical pActivity 4.65
- RORC (RAR related orphan receptor C): biochemical pActivity 4.45
- TP53 (tumor protein p53): biochemical pActivity 4.6
